Organism: Homo sapiens
Source: Enrichr library PFOCR Pathways 2023
Set type: genes read from a pathway figure of a published paper
Resource: https://pfocr.wikipathways.org/

Genes (18):
FANCG, SLX4, PALB2, BCCIP, FANCB, UBE2T, FANCL, FANCM, ID2, FANCD2, FANCC, RAD51, BRCA1, LIG1, FANCI, ATR, USP1, BRCA2

Set: PMC4462002 F7
Study: PMC4462002
